Organism: Bos taurus
Source: Gene Ontology annotations
Aspect: molecular function
Evidence codes: IBA biological aspect of ancestor; IEA electronic annotation; ISS sequence or structural similarity

Genes annotated directly (2):
- GFPT2 (glutamine-fructose-6-phosphate transaminase 2): enables, IEA; ISS; IBA
- GFPT1 (glutamine--fructose-6-phosphate transaminase 1): enables, IEA

GO term: L-glutamine:D-fructose-6-phosphate transaminase (isomerizing) activity
Catalysis of the reaction: D-fructose 6-phosphate + L-glutamine = D-glucosamine 6-phosphate + L-glutamate.
Identifier: GO:0004360
Synonyms: glucosamine-6-phosphate isomerase (glutamine-forming) activity; glutamine-fructose-6-phosphate transaminase (isomerizing) activity
Parent terms: is a amino acid transaminase activity
